Organism: Homo sapiens
Source: Harmonizome dataset HMDB Metabolites of Enzymes
Set type: metabolite
Association: protein-metabolite associations by manual literature curation
Measurement: association by literature curation

Genes (34):
CEL, PNLIP, CPT2, APOE, PNLIPRP1, APOB, DGAT1, LIPC, MTTP, LIPE, PNPLA3, P4HB, LIPA, CD36, MOGAT3, MOGAT2, MGLL, APOC3, DGAT2, APOA5, CPT1A, CETP, PNLIPRP2, CES1, APOA4,
LIPF, PLB1, SLC27A1, CPT1B, MOGAT1, PNPLA4, LIPG, APOA1, LPL

Gene set: TG(22:4(7Z,10Z,13Z,16Z)/20:3n6/20:4(8Z,11Z,14Z,17Z))
Link: http://www.hmdb.ca/metabolites/HMDB54806
